# cell adhesion mediator activity

Organism: Xenopus tropicalis
Source: Gene Ontology annotations
Aspect: molecular function
Evidence codes: IBA biological aspect of ancestor

The binding by a cell-adhesion protein on a cell surface to an adhesion molecule on another cell surface or an external substrate, to mediate adhesion of the cell to the external substrate or to another cell.

Genes annotated directly: enables, IBA (7):
- nectin1 (nectin cell adhesion molecule 1)
- nectin1l1 (nectin cell adhesion molecule 1 like 1)
- nectin1l2 (nectin cell adhesion molecule 1 like 2 gene 1)
- nectin1l2.2 (nectin cell adhesion molecule 1 like 2 gene 2)
- nectin1l2.3 (nectin cell adhesion molecule 1 like 2 gene 3)
- nectin3 (poliovirus receptor-related 3)
- nectin4 (nectin cell adhesion molecule 4)

Further genes annotated to more specific terms (42):
cntn2 cntn4 rpsa cldn19 LOC105946696 ninj2 lrrc4 chl1 clstn3 LOC116408944 lrrc4b cd200.4 LOC116408943 LOC108645831 lrrc4c cldn3 esam nrcam lingo1 myot cd200.3 LOC116408571 dscaml1 sdk2 ninj1
nptn l1cam cd200 cntn5 clstn2 cntn1 itgb1 nfasc madcam1 cd200.6 jam3 clstn1 bsg nexn cd200.2 cd200.5 LOC100493356

Identifier: GO:0098631
Synonyms: cell adhesion molecule; protein binding involved in cell adhesion
Parent terms: is a cell adhesion molecule binding
Child terms with annotated genes: laminin receptor activity (1); cell-cell adhesion mediator activity (39); cell-matrix adhesion mediator activity (2)
